Organism: Homo sapiens
Source: ChEA3 tissue library, heart
Content: genes co-expressed with the factor in samples of this tissue

Co-expressed genes (300):
IL16, RP3-369A17.6, RP11-231P20.2, ST13P13, LAMTOR5P1, HNRNPA3P4, RP11-1109M24.7, ADGRE3, NBPF2P, OOSP1, NFAM1, HPSE, CD300A, SIGLEC10, RAB27A, ALOX15, GLI1, C9orf40, ADGRE1, IKZF1, PRICKLE3, PFKFB4, PIK3AP1, TIFA, SPATA18,
PTENP1, CCSAP, ZNF514, CORO1A, MACO1, TOP3A, ZFYVE27, CLC, PTPN18, SENP6, RTN3, SAMD9L, RSL24D1, DCUN1D1, LYN, UBA7, PROCR, GLIPR2, LYZ, CNOT8, DTX2, SUOX, GLRX5, CDS2, HOXC10,
MYL12AP1, XAGE5, RPL9P18, OR4A14P, BCL2L15, TUBBP1, USP15, NAP1L6P, TMEM132E, DTX3L, MORN3, MYO3A, RP11-553P9.1, WAS, GTF2A1, ZNF670-ZNF695, GRIP1, TLCD4, HEATR4, ACSL6, WASHC2FP, MARCHF1, TCAF2, C18orf54, HAUS3,
ZNF441, TCOF1, UEVLD, MTND6P4, ZNF969P, MCMBP, FDXR, ERO1B, MGAM, DIS3, FGD5, CH17-472G23.2, ARHGDIB, USP47, SLC11A1, UBQLN4, MIDN, THAP7, SPOPL, RAB3GAP2, TACC3, OMA1, ZNF217, SNRNP40, TRA2A,
STAT5A, ENTR1, KDM7A, ZNF274, PDCD10, CHAF1A, KNG1, DDX39A, CCDC117, TRAPPC11, NOP56, NLRX1, KIF11, SORL1, SLC4A4, NHLH2, TMEM87B, PDAP1, MAP3K1, CMC2, TSC1, FAAP20, CRBN, ATXN1L, PPIP5K2,
TFDP1, ZDHHC21, CHAC1, MAML1, FTH1P10, DOCK4, NCOA7, UBE2N, SP2, COPS3, SLCO3A1, DENND3, SART3, KLF2, IAH1, RNMT, RNF10, TUBGCP6, MTND5P10, TSC2, FAU, ENTPD4, SPOP, NUMB, SYMPK,
ELP2, ULK1, MTREX, TTBK2, SLC25A37, VPS53, RRM1, DPP9, NIN, RPA1, PHF20L1, SOX4, ITPR2, TASOR2, SETSIP, CLTA, KCNJ2, P2RY1, ERBIN, H2AC11, B2M, RBM4, SMCHD1, RBM12B, SFT2D2,
FCGRT, NCOA3, DYM, TMC5, UBFD1, SEC62, ARAP1, ZBTB37, SIRPA, TAF1D, HAGH, KIDINS220, PM20D2, YIPF3, IGF2BP1, STK38L, PHIP, RALBP1, TOR1AIP2, PITRM1, HNRNPUL2-BSCL2, MIEF1, PPM1A, CINP, HINT3,
RALGAPB, RSU1, SELL, CUL3, PROX1, DHFR, BAZ2B, CELF2, CADM1, PNRC1, IRS4, GJC1, DCP2, SNHG32, HM13, SCAND3, C19orf25, ARHGEF40, AHSA1, GPR176, DLEC1, WDR26, CLCN3, GNA13, SBF2,
IFIT1, RPP14, TMEM107, MTCO2P12, DMXL1, PCSK5, MED13L, DHX15, HERPUD1, P3H1, SAP18, MAST2, MDN1, TBC1D14, CCDC93, GNL3, RABGGTB, ADGRE5, CDC5L, UBE2I, BICC1, ERICH3, ZZZ3, MLF2, TSLIG1,
IGF1R, SIK3, WASF2, NUSAP1, CD46, AKNA, CCNL1, GNPTAB, ZNF75A, ZEB1, GSTK1, FLII, USP28, KMT2C, RBM3, VRK2, OSMR, IGHVII-30-43, ADAD1P2, CAP1, OR51F2, RP11-97F8.1, OR5AM1P, OR51N1P, FAM8A5P,
RP11-440D17.2, SOCS2P2, OR51A6P, FTH1P2, OR51S1, RP11-232D9.4, CTD-2151A2.2, OR51F1, CTD-2324A24.2, CTC-394G3.1, RP11-643A5.1, RP13-644M16.1, MTND5P5, OR51G2, RP11-366M4.14, CTD-2272G21.1, AC002127.2, RP11-111A24.2, OR5K3, SDAD1P3, TMEM248P1, DYNLL1P6, AC136896.2, IGLVIV-59, OR51A5P

Transcription factor: ZNF136 (zinc finger protein 136)
